deutocerebral neuroblast
Drosophila melanogaster, Alliance of Genome Resources curated wild-type expression

A neuroblast located in the deutocerebrum. Some of these are serial homologues of neuroblasts found in the thoracic neuromeres (Urbach et al., 2016).

Identifier: FBbt:00001353
Synonyms: deuterocerebral neuroblast
Parent terms: is a procephalic neuroblast; part of deutocerebrum
Child terms with annotated genes: dorsal deutocerebral neuroblast (1); ventral deutocerebral neuroblast (1); neuroblast BAlc (1)

Genes expressed here (30):
- hkb (huckebein): (embryonic stage 9, in situ reporter) PMID:12835380; (embryonic stage 11, RNA in situ) PMID:12835380; 4 more
- run (runt): (embryonic stage 11, immunohistochemistry) PMID:12835380; (embryonic stage 9, immunohistochemistry) PMID:12835380; 1 more
- Rx (Retinal Homeobox): (late third instar larval stage, immunohistochemistry) PMID:27455861
- wg (wingless): (embryonic stage 11, immunohistochemistry) PMID:12835380; (embryonic stage 9, immunohistochemistry) PMID:12835380; 1 more
- en (engrailed): (embryonic stage 11, in situ reporter) PMID:12835380; (embryonic stage 9, in situ reporter) PMID:12835380; 1 more
- vnd (ventral nervous system defective): (embryonic stage 11, immunohistochemistry) PMID:12835380; (embryonic stage 9, immunohistochemistry) PMID:12835380; 1 more
- hh (hedgehog): (embryonic stage 9, in situ reporter) PMID:12835380; (embryonic stage 10, in situ reporter) PMID:12835380; 1 more
- ind (intermediate neuroblasts defective): (embryonic stage 11, RNA in situ) PMID:12835380; (embryonic stage 10, RNA in situ) PMID:12835380; 1 more
- ey (eyeless): (embryonic stage 10, immunohistochemistry) PMID:12835380; (embryonic stage 9, immunohistochemistry) PMID:12835380; 4 more
- unpg (unplugged): (embryonic stage 11, in situ reporter) PMID:12835380; (embryonic stage 9, in situ reporter) PMID:12835380; 1 more
- sc (scute): (embryonic stage 9, immunohistochemistry) PMID:12835380; (embryonic stage 11, immunohistochemistry) PMID:12835380; 1 more
- slp1 (sloppy paired 1): (embryonic stage 10, immunohistochemistry) PMID:12835380; (embryonic stage 11, immunohistochemistry) PMID:12835380; 1 more
- ato (atonal): (embryonic stage 10, immunohistochemistry) PMID:12835380; (embryonic stage 11, immunohistochemistry) PMID:12835380; 1 more
- nub (nubbin): (embryonic stage 10, immunohistochemistry) PMID:12835380; (embryonic stage 11, immunohistochemistry) PMID:12835380; 1 more
- oc (ocelliless): (embryonic stage 11, immunohistochemistry) PMID:12835380; (embryonic stage 10, immunohistochemistry) PMID:12835380; 1 more
- lab (labial): (embryonic stage 11, immunohistochemistry) PMID:12835380; (embryonic stage 9, immunohistochemistry) PMID:12835380; 1 more
- hb (hunchback): (embryonic stage 9, immunohistochemistry) PMID:12835380; (embryonic stage 11, immunohistochemistry) PMID:12835380; 1 more
- ac (achaete): (embryonic stage 9, immunohistochemistry) PMID:12835380; (embryonic stage 10, immunohistochemistry) PMID:12835380; 1 more
- Dr (Drop): (embryonic stage 10, immunohistochemistry) PMID:12835380; (embryonic stage 9, immunohistochemistry) PMID:12835380; 1 more
- ems (empty spiracles): (embryonic stage 9, immunohistochemistry) PMID:12835380; (embryonic stage 11, immunohistochemistry) PMID:12835380; 1 more
- mirr (mirror): (embryonic stage 11, in situ reporter) PMID:11880345; (embryonic stage 11, in situ reporter) PMID:12835380; 4 more
- gsb (gooseberry): (embryonic stage 10, immunohistochemistry) PMID:12835380; (embryonic stage 10, immunohistochemistry) PMID:12835379; 4 more
- lbe (ladybird early): (embryonic stage 11, immunohistochemistry) PMID:12835380; (embryonic stage 9, immunohistochemistry) PMID:12835380; 1 more
- Fas2 (Fasciclin 2): (embryonic stage 10, immunohistochemistry) PMID:12835380; (embryonic stage 9, immunohistochemistry) PMID:12835380; 1 more
- tll (tailless): (embryonic stage 10, in situ reporter) PMID:8443106; (embryonic stage 10, in situ reporter) PMID:12835380; 4 more
- svp (seven up): (embryonic stage 11, in situ reporter) PMID:7884047; (embryonic stage 11, in situ reporter) PMID:12835380; 4 more
- toy (twin of eyeless): (embryonic stage 10, RNA in situ) PMID:12835380; (embryonic stage 9, RNA in situ) PMID:12835380; 4 more
- klu (klumpfuss): (embryonic stage 9, in situ reporter) PMID:12835380; (embryonic stage 10, in situ reporter) PMID:12835380; 4 more
- cas (castor): (embryonic stage 10, immunohistochemistry) PMID:12835380; (embryonic stage 10, in situ reporter) PMID:12835380; 4 more
- l(1)sc (lethal of scute): (embryonic stage 11, immunohistochemistry) PMID:12835380; (embryonic stage 10, immunohistochemistry) PMID:12835380; 1 more

Further genes annotated to more specific terms (1):
hth
